Myotis frater: curated Gene Ontology annotations
Source: UniProt-GOA
Evidence codes: ISS sequence or structural similarity

mitochondrial inner membrane (cellular component, GO:0005743)
- MT-CYB (Cytochrome b): located in, ISS
